MP_ABNORMAL_CAPUT_EPIDIDYMIS_MORPHOLOGY
Mus musculus, MSigDB 2026.2.Mm, Mammalian Phenotype Ontology

any structural anomaly of the head of the epididymis

Exact source: MP:0002660

Members (23):
Nell2, Adam7, Bmyc, Cep78, Upk1a, Agbl5, Lgr4, Ido1, Wfdc15a, 4930590J08Rik, Pltp, Baz1a, Fshr, Kit, Spag11a, Slc4a2, Lhcgr, Iqcg, Pax8, Kpna6, Pla2g3, Hexb, Ros1
